GO term: cardiolipin acyl-chain remodeling
Species: Candida albicans SC5314
Database: Gene Ontology annotations
Description: Remodeling the acyl chains of premature (de novo synthesized) cardiolipin (1,3-bis(3-phosphatidyl)glycerol), through sequential deacylation and re-acylation reactions, to generate mature cardiolipin containing high-levels of unsaturated fatty acids.
Identifier: GO:0035965
Synonyms: cardiolipin acyl-chain remodelling
Parent terms: is a cardiolipin metabolic process
Aspect: biological process
Evidence codes: IBA biological aspect of ancestor

Genes annotated directly (1):
- TAZ1 (lysophosphatidylcholine acyltransferase): involved in, IBA
